Common myeloid progenitor cell, Undefined
Mus musculus, CellMarker 2.0

Cell Ontology: CL:0000049
Tissue: Undefined
Condition: normal

Marker genes (6):
- Cd34 (CD34 antigen): company (PMID )
- Fcgr2b (Fc receptor, IgG, low affinity IIb): reported as CD32; company (PMID )
- Fcgr3 (Fc receptor, IgG, low affinity III): reported as CD16; company (PMID )
- Itga2b (integrin alpha 2b): reported as CD41; company (PMID )
- Kit (Kit proto-oncogene receptor tyrosine kinase): reported as CD117; company (PMID )
- Ly6a (lymphocyte antigen 6 family member A): reported as Sca-1; company (PMID )
